arhgef6
Homo sapiens, Harmonizome dataset GeneRIF Biological Term Annotations

Rac/Cdc42 guanine nucleotide exchange factor (GEF) 6. Rho GTPases play a fundamental role in numerous cellular processes that are initiated by extracellular stimuli that work through G protein coupled receptors. The encoded protein belongs to a family of cytoplasmic proteins that activate the Ras-like family of Rho proteins by exchanging bound GDP for GTP. It may form a complex with G proteins and stimulate Rho-dependent signals. This protein is activated by PI3-kinase. Mutations in this gene can cause X-chromosomal non-specific mental retardation. [provided by RefSeq, Jul 2008] (NCBI Entrez Gene Database, 9459)

Set type: biological term
Association: gene-biological term associations from literature-supported statements describing functions of genes
Measurement: association by literature curation

Genes (3):
ARHGEF6, DYNC2H1, SRI
